# GO0030277 maintenance of gastrointestinal epithelium

Organism: Homo sapiens
Source: miEAA, miRWalk GO mature

microRNAs (2):
hsa-let-7f-5p, hsa-miR-335-5p
